Organism: Xenopus tropicalis
Source: Gene Ontology annotations
Aspect: biological process
Evidence codes: IBA biological aspect of ancestor

Genes annotated directly (2):
- rpgrip1l (RPGRIP1-like): involved in, IBA
- rpgrip1 (RPGR interacting protein 1): involved in, IBA

GO term: retinal rod cell development
Development of a rod cell, one of the sensory cells in the eye that reacts to the presence of light. Rod cells contain the photopigment rhodopsin or porphyropsin and are responsible for vision in dim light.
Identifier: GO:0046548
Parent terms: is a eye photoreceptor cell development; part of retinal rod cell differentiation
